Organism: Homo sapiens
Source: ChEA3, Enrichr query co-occurrence library
Content: the 300 genes that most often appear with the factor in gene lists submitted for enrichment analysis

Co-occurring genes (299):
NCOR2, TNRC18, BCL9L, CIC, PLEC, KMT2B, ARID1A, AHDC1, FASN, PRRC2A, SRCAP, KDM6B, HHAT, NFIC, SRRM2, SCAF1, NCOA3, ATN1, RNASE12, ATXN2L, SETD1B, SPEN, PXDN, PRRC2B, DOT1L,
RERE, POLR2A, MRTFA, GSE1, BICRA, C1D, ZMIZ1, BAHCC1, TTYH3, ZC3H4, BHLHE40, KMT2D, HCFC1, KHSRP, EGR1, AHNAK, ZBTB7A, PKN1, SIPA1L3, NFIX, TRAF3, HOOK2, FBRSL1, CHD6, MIDN,
BRD4, WIZ, PLXNA1, TCF7L1, SETD1A, LENG8, IQSEC1, AGRN, ZMIZ2, ZFHX3, PGAP3, ULK1, ETF1, NUMA1, IRS2, CREBBP, LTBP4, CELSR1, CELSR2, LRIG1, BAZ2A, TNS1, DBN1, CTDSP2, JUNB,
FOXK1, FSCN1, NOTCH1, CHD3, PKD1, JUND, BCL9, RAVER1, PPP1R9B, NAV1, HSPG2, FBRS, RARA, ANKRD11, MEF2D, ZMYND8, FOXP4, TET3, MYH9, CACNA1A, NAV2, GIGYF1, SHANK3, PCNX3, TLE3,
UBR4, SMARCA4, MNT, TRIM8, CHERP, DDIT4, REXO1, ANKRD52, DPYSL2, MBD6, KMT2A, INTS1, IGF1R, TRRAP, MINK1, ARID5B, MLLT6, EP300, ADGRL1, DGKZ, SLC9A1, CDKN1A, RFX1, PTPRS, PITPNM2,
MLF2, NLGN2, MAST3, ARHGDIA, JUN, EP400, MEGF8, AURKB, TNK2, WNK1, EEF2, IRF2BPL, INF2, PTPRF, FBXL19, SCRIB, MTCL2, ADNP, ACTB, YLPM1, PTP4A3, PHF12, TRIO, HUWE1, PIEZO1,
CABIN1, MYC, PTPN23, NCKAP5L, TRIM28, PTMS, MKNK2, ABCA2, CROCC, MAZ, CRTC1, RREB1, LDB2, POLR1G, ARID1B, LAMA5, KDM4B, DAB2IP, SAMD4B, ARHGAP33, FOXO3, LARP1, PLXNB2, DIDO1, MAP1S,
CHD4, ZFP36L2, MKI67, FOS, JADE2, UBTF, FLNB, HMGA1, DLGAP4, RPRD2, CAPN15, SBNO2, MACF1, RIPOR1, IRF2BP2, FLNA, MARK2, IRF2BP1, MYO9B, CAMTA2, PPRC1, AUTS2, RNF44, PRKCSH, HOOK1,
MARCKS, NR1D1, PRRC2C, KIF21B, SREBF1, NOL6, MLXIP, PDPK1, DDR2, ARHGEF17, CEP170B, EPN1, ZDHHC8, SOX12, GATAD2B, SMARCC2, DYNC1H1, SPTBN1, NFIA, HNRNPUL1, GIT1, ATG2A, IRS1, LMNA, KLF13,
PML, MYO18A, NOTCH3, KLC2, FOSL2, ZFP36L1, POGZ, FUS, MAPK8IP3, CBFA2T3, CNOT12, DNMT3A, MARCKSL1, HDAC7, WDR81, FURIN, JUP, SORBS3, ITPR3, TCOF1, TAOK2, BPTF, TNRC6B, NR5A1, ARHGEF1,
ZYX, HSPB1, TNRC6C, SMIM29, ACOD1, NACC1, ARHGEF2, KMT2C, POMZP3, BCORL1, UBALD1, PACS1, BCOR, BCR, SMTN, SBK1, AP2A1, CKB, PPP6R1, LTBP2, MTSS2, PHRF1, SBF1, ZNF462, PLXND1,
ATF7IP, CNOT3, ANK3, PIP5K1C, SEC16A, NFAT5, SH3PXD2A, MIDEAS, PAK4, PLEKHG2, NBEAL2, PHF2, CXXC5, METAP1, SPTAN1, ABL1, COL4A2, AGO2, SOX4, CMIP, CHD7, GTF2I, PCNT, BAG6

Transcription factor: PRR12 (proline rich 12)
